# EPHA2 (EPH receptor A2)

Organism: Homo sapiens
Source: KEA3, PIPs library
Content: binding partners predicted by PIPs

Interacting proteins (49):
- AXL (AXL receptor tyrosine kinase)
- BLNK (B cell linker)
- CBL (Cbl proto-oncogene)
- CBLB (Cbl proto-oncogene B)
- CBLC (Cbl proto-oncogene C)
- CLEC14A (C-type lectin domain containing 14A)
- CSF1R (colony stimulating factor 1 receptor)
- CTTN (cortactin)
- EFEMP1 (EGF-like fibulin extracellular matrix protein 1)
- EFNA1 (ephrin A1)
- EFNA2 (ephrin A2)
- EFNA3 (ephrin A3)
- EFNA4 (ephrin A4)
- EFNA5 (ephrin A5)
- EFNB1 (ephrin B1)
- EFNB2 (ephrin B2)
- EFNB3 (ephrin B3)
- EPHA1 (EPH receptor A1)
- EPHA4 (EPH receptor A4)
- EPHA5 (EPH receptor A5)
- EPHA7 (EPH receptor A7)
- EPHA8 (EPH receptor A8)
- EPHB1 (EPH receptor B1)
- EPHB2 (EPH receptor B2)
- EPHB3 (EPH receptor B3)
- EPHB4 (EPH receptor B4)
- ERBB2 (erb-b2 receptor tyrosine kinase 2)
- ERBB3 (erb-b2 receptor tyrosine kinase 3)
- FGFR1 (fibroblast growth factor receptor 1)
- GRB2 (growth factor receptor bound protein 2)
- KDR (kinase insert domain receptor)
- KHDRBS1 (KH RNA binding domain containing, signal transduction associated 1)
- KIT (KIT proto-oncogene, receptor tyrosine kinase)
- MEP1B (meprin A subunit beta)
- MYOM2 (myomesin 2)
- NCK2 (NCK adaptor protein 2)
- PDGFRB (platelet derived growth factor receptor beta)
- PHC3 (polyhomeotic homolog 3)
- PTK2B (protein tyrosine kinase 2 beta)
- PTK6 (protein tyrosine kinase 6)
- SASH3 (SAM and SH3 domain containing 3)
- SHC3 (SHC adaptor protein 3)
- SOCS3 (suppressor of cytokine signaling 3)
- SOS1 (SOS Ras/Rac guanine nucleotide exchange factor 1)
- SYK (spleen associated tyrosine kinase)
- WAS (WASP actin nucleation promoting factor)
- WASL (WASP like actin nucleation promoting factor)
- WIF1 (Wnt inhibitory factor 1)
- ZAP70 (zeta chain of T cell receptor associated protein kinase 70)
